# NRSF

Organism: Homo sapiens
Source: Harmonizome dataset MotifMap Predicted Transcription Factor Targets
Set type: transcription factor
Association: target gene-transcription factor associations predicted using known transcription factor binding site motifs
Measurement: association by computational motif search

RE1-silencing transcription factor. This gene encodes a transcriptional repressor that represses neuronal genes in non-neuronal tissues. It is a member of the Kruppel-type zinc finger transcription factor family. It represses transcription by binding a DNA sequence element called the neuron-restrictive silencer element. The protein is also found in undifferentiated neuronal progenitor cells and it is thought that this repressor may act as a master negative regular of neurogenesis. Alternatively spliced transcript variants have been described [provided by RefSeq, Jul 2010] (NCBI Entrez Gene Database, 5978)

Genes (117):
NEFM MIR124-2 SYT14 PHF12 SLC35G2 NMS PENK CNTNAP2 CNGA3 ACTA1 GDAP1L1 NABP2 MIR4475 D21S2088E BARHL1 MIR124-3 SLC12A1 RPH3A CCDC33 SST SCAMP5 GABRG2 GAD2 GRAMD2B MIR5580
SLC12A5 CEP15 SARM1 MIR1253 NPAS4 CHGB GRM1 ZNF638 SLC6A5 POLR2A INA KRT14 PAQR4 HCN3 MPV17 CYP27B1 CACNA1B MEIS3 DPYSL2 TRMT61A LOC200726 FAM78B SPTBN4 SIRT6 ZNF653
TMEM181 HTR5A TAF3 CHST8 GAS2L2 SRM ACAP3 RXFP3 BEX1 CTXN2 GPR6 MIR212 CHAT LHX9 CPNE9 MGAT5B TMCO4 RXRB CRH FGD2 CYP11B2 DISP3 VRK3 DNAJC6 NRSN1
ANKRD34C KRT86 ATP6V0A1 DDX25 HCN2 DPH2 ST8SIA3 GRIA2 POU4F3 NEFH POU4F2 BEX2 STMN2 OTOA CELF4 ZNF503-AS1 ERN2 VSTM2A HPCA ERGIC1 SCN2A BEX4 KCNH8 PKP4 VSTM2L
HOXD12 PRMT8 GOLGA7B SNAP25 NTRK2 CTNNA2 SFXN3 PRNT BMPR1B VWC2L CRYBA2 FBLL1 CHGA SLC17A6 RNF13 CRIP2 DVL1
